Transcription factor: ETV1 (ETS variant transcription factor 1)
Species: Homo sapiens
Database: ChEA3 tissue library, colon
Content: genes co-expressed with the factor in samples of this tissue

Co-expressed genes (300):
GPR20, KIT, CTSLP8, HAND1, RP11-513O17.1, ANO1, RSPO4, LY6H, CTSL3P, ALDH1A2, COL22A1, ADAMTS7P3, PDE4DIPP1, LGI2, NPR3, NKX3-2, TRAV8-5, EPHA4, NPY, SFRP1, PCDHB17P, DPP10, SLC18A2, MTND3P20, USP40,
GLP2R, OSR1, PRKCQ, DCHS2, SGCZ, MYH13, RGS7BP, ADGRD1, DKK2, ANKS1A, KRTAP22-2, LYRM2, BCHE, CTSL, CNTN1, TAFA1, SRIP2, AMPD3, KCNK3, SPOPL, IBA57, SMCP, F2RL2, TMEM132C, VN1R87P,
EDN3, PABPC4L, CACNG4, PRKAR2B, DOK6, PROSER1, CLEC11A, REM1, ISCA1P3, PALD1, SPRY4, IGF2, BHMT2, UGT1A12P, CLU, TMPRSS11E, KCNJ12, SLC25A15P5, NFASC, ATP8A2, GPR52, PENK, JPH4, CYP3A52P, PCDHB7,
PDE1A, ADRA2B, CALY, MYBPC2, COL9A1, ANGPTL6, PDE4C, THSD7B, ADGRB3, GHR, UGT2B10, DPY19L2P4, KCNT2, PLVAP, UGT2B4, UBXN2A, PTH2R, UGT2A2, NTRK2, MYLKP1, CCZ1B, MROH5, UGT1A6, NINL, TRPC3,
RP11-747H12.3, RP11-618I10.3, AC006022.4, TMOD1, UGT1A9, PEG3, LRP1B, RP11-1267H10.4, KANK2, MUPP, AGFG2, SOBP, GDNF, DEFB124, CSRP2, FGFR1, SCARA3, MARCHF10, PCDH10, ZNF773, PNMA8A, DYNC1I1, ECM2, OR2L13, ZDHHC17,
NT5C1A, VCF2, ITGA10, PTGIS, CYCSP49, SIX2, GDF11, TBX4, UMOD, NTN1, TDRP, SLC23A2, RP11-60C6.8, RP11-468N14.4, CIT, BEX3, CIB4, HLF, INMT, COLEC11, DMGDH, FRAS1, SMYD4, OGDHL, ATP10D,
FXYD6, TRPC1, CTD-3030D20.1, HAND2, SEPTIN5, CST1, HTRA3, CDO1, RP11-618I10.2, SHOX2, PCDHB16, AQP2, DOCK3, UGT2B28, RP11-344N17.3, ZNF385B, TCEAL5, PLEKHG4B, IRAG1, HPCAL4, ERVK3-1, CLGN, ADD2, SV2A, SYCE1,
EPHA3, MGP, EPHX1, CC2D2A, LMO2, CACNA1H, TMEM204, CTD-2587H24.1, NAP1L5, LIMCH1, ATP6V0A4, WASF1, PAK5, KIF26B, ACSS3, AL049829.1, RP4-771M4.2, CTD-2005D20.1, ADGRA2, PRKG1, ABCC4, CA11, CTC-325H20.7, KCTD12, RP11-468N14.3,
F2R, PCDHB10, BHMT, GABRA4, TANC2, RAMP1, SERPINF1, SH3RF3, C7, JHY, RP11-328P23.2, GDF2, ZC2HC1A, CH507-152C13.4, TSPYL4, CD81, CRHR2, DNAAF9, NRP1, CAND2, GPBAR1, DZIP1, C1QTNF7, PAM, NKIRAS1,
ROBO1, GFRA1, ADRA2C, DRC11, RBM20, LINC02693, BTRC, CH17-262O2.1, DPY19L2, PCDHA6, CPE, RP13-644M16.5, SLC22A12, SCG5, NUMBL, ENOX1, TM2D1, RTL5, DPY19L4, UGT2B27P, PTMS, NISCH, RAB36, FBXL2, HYCC1,
CTC-281M20.3, MAP7D3, COL4A3, ABI2, ZFHX4, GPRASP2, CAMSAP2, MAP9, ERC1, AC007557.5, CXCL12, RAD1, PBX3, EMC3-AS1, LCE1C, SLC9B2, PCDH7, BBX, LZTS2, SIX4, ITPR1, FOXI1, SMARCA1, UGT2B7, RP11-351N4.4,
SLC13A3, CNTLN, WDR35, CDH11, AC104650.1, DGKG, MTCL2, CLMP, GJC1, PLEKHH2, NEK6, UGT2A1, HOXC10, EML1, UGT1A8, STX2, ARHGEF10, CMTM3, PDE8B, PCDHGB7, PCDHB5, POM121L13P, FAM229B, KCNIP3, HMGN1P13
